Organism: Caenorhabditis elegans
Source: Gene Ontology annotations
Aspect: biological process
Evidence codes: IBA biological aspect of ancestor; IEA electronic annotation

Genes annotated directly: involved in, IEA; IBA (5):
- mcm-5
- evl-18 (Cell division control protein 45 homolog)
- cdc-6 (Cell division control protein)
- mcm-7
- mcm-10 (Protein MCM10 homolog)

Genes annotated directly: involved in, IBA (8):
- div-1 (DNA polymerase alpha subunit B)
- psf-3
- orc-4 (ORC (Origin Recognition Complex) subunit)
- orc-2 (Origin recognition complex subunit 2)
- orc-1 (Origin recognition complex subunit 1)
- C37H5.5 (Nucleolar complex protein 3 homolog)
- orc-5 (Origin recognition complex subunit 5 C-terminal domain-containing protein)
- pri-2 (DNA primase large subunit)

Genes annotated directly: involved in, IEA (4):
- mcm-6
- mcm-3
- mcm-4
- mcm-2

Further genes annotated to more specific terms (1):
pola-1

GO term: DNA replication initiation
The process in which DNA-dependent DNA replication is started; it begins when specific sequences, known as origins of replication, are recognized and bound by the origin recognition complex, followed by DNA unwinding.
Identifier: GO:0006270
Synonyms: DNA-dependent DNA replication initiation
Parent terms: is a DNA metabolic process; part of DNA-templated DNA replication
Child terms with annotated genes: cell cycle DNA replication initiation (4)
